# scd30

Organism: Homo sapiens
Source: Harmonizome dataset GeneRIF Biological Term Annotations
Set type: biological term
Association: gene-biological term associations from literature-supported statements describing functions of genes
Measurement: association by literature curation

Genes (8):
DPP4, GZMB, HLA-G, IFNG, IL2, MICA, PRF1, TNFRSF8
